Organism: Macaca mulatta
Source: Gene Ontology annotations
Aspect: biological process
Evidence codes: IEA electronic annotation

Genes annotated directly: involved in, IEA (6):
- SORL1 (sortilin related receptor 1)
- ACTN2 (actinin alpha 2)
- EIPR1 (EARP complex and GARP complex interacting protein 1)
- PLA2G4E (phospholipase A2 group IVE)
- EHD2 (EH domain containing 2)
- EHD1 (EH domain containing 1)

Further genes annotated to more specific terms (1):
- AKAP5 (A-kinase anchoring protein 5)

GO term: positive regulation of endocytic recycling
Any process that activates or increases the frequency, rate or extent of endocytic recycling.
Identifier: GO:2001137
Parent terms: is a positive regulation of intracellular transport; is a regulation of endocytic recycling
Regulates: positively regulates endocytic recycling
Child terms with annotated genes: positive regulation of endosome to plasma membrane protein transport (1)
